timolol pharmacodynamics pathway
Homo sapiens, Rat Genome Database Pathway Ontology annotations

The pathway of timolol-target interaction and of the biochemical or physiological responses to drug. The drug is non-selective blocker of adrenergic receptor beta 1. Genetic variations can cause differences in the response of the organism to the drug.

Identifier: PW:0001741
Parent terms: is a timolol drug pathway
Evidence codes: EXP inferred from experiment

Genes annotated directly: EXP from SMPDB (60):
KCNE2 KCND3 KCNJ4 FXYD2 ADRB1 KCNJ3 RYR2 ATP1B3 TNNC2 HCN4 SNTA1 DLG1 PRKACA ATP1A3 TNNT2 TNNC1 KCNA5 CACNA1C CACNA2D2 PLN PLCB1 TNNI2 CACNB1 ATP1A2 CALM1
KCNIP2 TNNI3 TNNT3 ATP1B1 KCNJ5 TPM2 AGTR1 KCNJ11 ATP1B4 KCNJ8 MYLK SNTB1 SLC8A1 ATP2A2 ABCC8 SCN5A ABCC9 KCNQ1 CACNA1G ALG10B PRKAR1A TNNI1 KCNH2 ATP1B2 ATP1A4
CACNA1H KCNJ2 TNNT1 ITPR1 KCNK1 TPM1 KCNE1 CHRM2 ATP1A1 SNTB2
